PE(20:5(5Z,8Z,11Z,14Z,17Z)/18:3(9Z,12Z,15Z))
Homo sapiens, Harmonizome dataset HMDB Metabolites of Enzymes

Link: http://www.hmdb.ca/metabolites/HMDB09458
Set type: metabolite
Association: protein-metabolite associations by manual literature curation
Measurement: association by literature curation

Genes (42):
ABHD4, ATP10A, ATP10B, ATP10D, ATP11A, ATP11B, ATP11C, ATP8A1, ATP8A2, ATP8B1, ATP8B2, ATP8B3, ATP8B4, ATP9A, CEPT1, NAPEPLD, PEBP1, PEBP4, PEMT, PISD, PLA2G10, PLA2G12B, PLA2G1B, PLA2G2D, PLA2G2E,
PLA2G2F, PLA2G3, PLA2G4A, PLA2G4B, PLA2G5, PLA2G6, PLD1, PLD2, PLD3, PLD4, PLSCR1, PLSCR2, PLSCR3, PLSCR4, PLSCR5, PLTP, SELENOI
